Organism: Homo sapiens
Source: Harmonizome dataset DisGeNET Gene-Disease Associations
Set type: disease
Association: gene-disease associations curated from genetic association studies
Measurement: genetic association by data aggregation from genome-wide association and other genetic association studies

Genes (110):
FANCD2, WDR11, TMEM216, SPRY4, DUSP6, SCO2, HS6ST1, SIX3, DISP1, PBX1, INSL3, HOXD13, RARA, SOX9, EYA1, THOC6, ITGA8, FGFR3, NSMF, TP63, IFT27, FGF20, FANCE, TFAP2A, HNF1B,
PHGDH, AFP, GLI3, FANCA, CPLANE1, PTCH1, GEN1, SOX10, WNT3, VANGL1, FGF17, FLRT3, OFD1, SDCCAG8, SEMA3E, HESX1, FGFR2, FRAS1, LRP4, TGIF1, DHCR7, ZIC2, CHD7, IFNG, SOX8,
PROK2, NDUFAF3, CCNQ, NDUFB8, FANCC, IL17RD, CDON, PROKR2, NSDHL, KIF14, MKS1, DHCR24, FREM1, PUF60, PIEZO2, GAS1, HOXD11, HNF4A, FGFR1, ATRX, FGF10, GREB1L, CIT, ZIC3, FOXH1,
SH2B1, FANCB, RPL26, GDNF, SIX1, CFTR, FGF8, TACR3, CRIPTO, RET, SHH, FEZF1, KISS1R, DLL1, FUZ, KIAA0753, GLI2, FAM149B1, KIF7, CCDC141, PDE6D, RAB40B, WNT4, SALL4, FREM2,
NODAL, SURF1, DCC, TCTN3, CEP55, NDUFS2, ANOS1, SUFU, NOTUM, SEMA3A

Gene list: Congenital Absence Of Kidneys Syndrome
Link: https://www.disgenet.org/browser/0/1/0/C1609433
